inositol 1,4,5 trisphosphate binding
Drosophila melanogaster, Gene Ontology annotations

Binding to inositol 1,4,5 trisphosphate.

Identifier: GO:0070679
Synonyms: InsP3 binding; IP3 binding
Parent terms: is a anion binding; is a alcohol binding
Aspect: molecular function
Evidence codes: IBA biological aspect of ancestor; IEA electronic annotation

Genes annotated directly (4):
- Itpr (Inositol 1,4,5,-trisphosphate receptor): enables, IEA; IBA
- trp (transient receptor potential): enables, IBA
- Trpgamma (Transient receptor potential cation channel gamma): enables, IBA
- trpl (transient receptor potential-like): enables, IBA
